branchiooculofacial syndrome
Rattus norvegicus, Rat Genome Database disease ontology annotations

A syndrome that is characterized by low birth weight and growth retardation, bilateral branchial clefts.

Identifier: DOID:0050691
Synonyms: BOFS; BOF syndrome; branchial clefts with characteristic facies, growth retardation, imperforate nasolacrimal duct, and premature aging; branchio oculo facial syndrome; hemangiomatous branchial clefts lip pseudocleft syndrome; lip pseudocleft hemangiomatous branchial cyst syndrome
Parent terms: is a autosomal dominant disease; is a syndrome; is a Multiple Abnormalities
Evidence codes: ISO sequence orthology

Genes annotated directly (2):
- Eya1 (EYA transcriptional coactivator and phosphatase 1): ISO from ClinVar PMID:30655312
- Tfap2a (transcription factor AP-2 alpha): ISO from OMIM; ISO from ClinVar PMID:21204207
